Organism: Rattus norvegicus
Source: miEAA, GO Annotations indirect mature

microRNAs (11):
rno-miR-29b-3p rno-miR-29a-3p rno-miR-124-3p rno-miR-15b-5p rno-miR-29c-3p rno-miR-34a-5p rno-miR-34a-3p rno-miR-1-3p rno-miR-16-5p rno-miR-106b-5p rno-miR-98-5p

microRNA set: negative regulation of anoikis (GO:2000811)
